Organism: Rattus norvegicus
Source: miEAA, GO Annotations indirect mature

microRNAs (1):
- rno-miR-133a-3p

microRNA set: positive regulation of cAMP-mediated signaling (GO:0043950)
